Organism: Homo sapiens
Source: Enrichr library Orphanet Augmented 2021
Set type: genes associated with a disease
Resource: http://www.orphadata.org/

Genes (104):
OBSL1, CDC42EP1, RBM24, PHLDB1, GPC1, CASKIN2, TBX2, ITGB5, CARD10, PPIC, CDR2L, ENAH, SCARA3, PRRG1, ADCY6, PTPRU, HSPB8, P3H3, CAVIN1, SHISA4, PLCD3, RHBDF1, EEF1A2, DOCK6, LARP6,
CCN1, UACA, SRRM3, FERMT2, NECTIN2, SPEG, CUEDC1, LAMB2, TMEM132A, BEND7, MYL3, TRPM4, NKX2-5, SYDE1, ANTXR1, CD151, AMOTL2, TEAD4, BCAR1, NUAK1, DAB2IP, COL6A1, MEIS3, TPM1, ANKRD1,
ADPRHL1, GFPT2, CAP2, EPHA2, ACTN2, FSTL1, KCNIP3, KANK2, CHST3, COL4A2, JPH2, EHD2, SRPX, SLC4A3, BCAM, JCAD, SCN5A, KIF1C, LAMA5, AFAP1L1, SMAD6, POPDC3, MPP3, ADRA2C, PACSIN3,
TSPAN9, SMTN, NXN, RILPL1, TPM2, PRKAA2, LRP4, PARVA, CTTN, CERCAM, PTPN21, SDC3, ABCG4, FLNC, NES, ARHGEF17, NHERF2, EPB41L1, LRP3, YAP1, TJP1, FKBP10, COL13A1, EGFL7, SCN1B,
MXRA7, FKBP9, GNA11, INPP5J

Set: Familial progressive cardiac conduction defect ORPHA:871
